Organism: Homo sapiens
Source: ChIP-Atlas target genes
Method: ChIP-seq peaks within 1 kb of the transcription start site, averaged over public experiments; at most 1,000 genes are listed

Genes ranked by mean peak score (1000):
SIX2, CDK5R2, FOXD2, BMI1, HOXC9, SIX3, HOXC8, NKX2-4, MAF, HAND2, TWIST2, EMX2, FOXF2, NKX2-1, LHX6, OTX1, IHH, FOXL2, C11orf96, FOXL2NB, POU3F1, HOXA7, HOXA11, NTN1, EVX2,
FOXC1, INAFM2, HOXD10, HOXB9, SOX14, HOXB5, HOXC13, SOX1, EIF4E3, HOXD8, POU3F2, PRDM12, UBE2QL1, TLX3, PAX6, ONECUT1, KCNK12, KCNC1, HOXA13, FOXC2, KCNG3, FOXE1, DLX1, SLC35D3, NFIX,
HELT, HOXA9, LHFPL3, MAFA, HOXB8, HOXC5, RUNX2, FAM43B, TMEM178A, AGAP2, GPR27, EGR3, HOXD11, GSC, TMEM178B, FOXB2, DRGX, KCTD1, DACH1, HOXA2, MAFB, PPP1R9B, KCNMA1, KCTD12, ADRB1,
PRDM13, FOXD3, EBF3, PAH, SHISA6, HIC1, FOXB1, ASCL1, BHLHE22, FOXF1, SHOX2, HR, BCL11A, IRX5, HOXD9, C1QL1, DLX6, SHC3, ZFHX3, JPH1, NRG2, NALF1, MAML3, PAX2, NPTX1,
SOX9, PRKG1, ABTB3, FGF9, VAX1, NRG3, FOXL1, FST, HOXC11, LBX1, RTEL1, SIX1, HHIPL1, PLXND1, NR2F2, SOX21, CCDC85C, PPP2R2C, LMO1, TBR1, UCKL1, FOXG1, NOL4L, CACNA1G, HNF1B,
NKX1-1, SFRP5, PRCC, HOXB4, MTRNR2L8, HOXA6, C3orf80, PRDM16, C1QL3, ARL4C, HOXC4, ZDHHC14, SMARCD3, POU4F3, FOXQ1, HOXC10, RGS7BP, WNT3, TFAP2A, GHSR, TBX6, DERL1, FEM1A, TWIST1, HOXC12,
TBX2, OTP, ZNF536, IFRD2, FOXO6, LRRC10B, CEBPA, FZD1, PHOX2B, NR2E1, MEIS1, INSM1, SFRP1, HOXA5, ZNF423, PLXNA4, SIAH2, ST3GAL2, SKOR1, FOXE3, ZFHX4, MTRNR2L2, HOXA4, NEFM, ADAMTS2,
JPH3, INHBB, NEFL, WBP2, GRM7, CELF4, ALX4, NTNG2, NUDCD1, FAM78B, GRHL2, KAZN, SHISA9, CRTC2, SLCO3A1, OXTR, BOD1, PTCHD4, PLXNC1, KLHL29, HOXA10, VCPIP1, C8orf44-SGK3, FEZF2, KBTBD7,
ANKRD63, KBTBD6, GSPT1, ZNF362, BANP, HTR6, CNNM1, NEUROD2, CALCOCO1, TSNAXIP1, RANBP10, CACNG4, FEZF1, RAB29, DDX23, CCDC146, IFFO2, CA10, PRRX1, HOXC6, NOG, NRXN1, ZIC2, RNF150, FLI1,
RTN4RL1, PAQR9, DLX3, LRRTM1, ZIC4, COL12A1, GPBP1L1, SMPD3, KCNK3, HSPA1B, TCEA2, TMEM69, EPOP, NTRK3, C1orf159, BMP7, DGKI, GBX2, ABTB2, CHMP4B, UNK, RAB6D, GRID1, RFX4, INTS9,
HMBOX1, FAXC, WHRN, CLPB, VSX2, SFRP2, IQSEC2, OVOL2, CBLN1, SCNM1, LYSMD1, PBX3, KCNA3, RALBP1, AP2S1, NRN1, SMARCAL1, ZNF444, PARP8, NRG1, GBX1, PHF12, WDPCP, MDH1, TMTC3,
CEP290, ASIC4, MDGA2, TMEM115, RIC8B, FAM222A, AHCTF1, HOXB6, RPIA, GPR88, PTH1R, TRIM62, CDKN2C, HSPA1A, UBQLN4, LAMTOR2, SYNGR4, NPRL2, CYB561D2, PAFAH2, VPS50, HEPACAM2, RUNX3, HES5, HSPA1L,
NEUROG2, KCNN2, CDC50B, LCORL, BTRC, FIS1, TIMM21, FBXO15, MAP3K21, PTCD3, POLR1A, PPRC1, SEZ6, PHLPP1, SP5, PPM1L, HSPH1, TRABD2A, INVS, ERP44, USP48, TPGS1, EMX1, SLC4A2, PPM1H,
PAX9, CNPY2, SOX2, PEMT, NCOA3, BUB3, STAU1, KCNMB4, ZSCAN22, HIKESHI, RGPD6, FBXO48, APLF, DLX2, GTF2H4, CEP128, ADRA1B, CALR3, C19orf44, FOXA3, LTA4H, TBC1D30, ZNF337, RAB6C, TFPT,
PRPF31, ZNF32, NOL4, CAMK2N2, NLGN2, NFATC2, CDK5, CABP7, MMACHC, CCDC163, HS6ST3, ALX3, ING3, ZCCHC14, PRKD3, SEL1L, PANK4, DIO3, PABPC1L2A, SOX6, C11orf58, JAG2, CAVIN1, NTAN1, KCNQ5,
SCAF1, PABPC1L2B, CTXND1, SMARCA2, HMX3, CYP26A1, VIPAS39, AHSA1, ZBTB10, DNM1L, ELOC, ZFYVE1, QTRT2, CCDC191, THRAP3, SYMPK, POU4F2, AHCYL2, SYPL2, TTC13, FTL, BMP6, HTR7, CBX4, SETMAR,
RANGAP1, PHB1, WNK1, MPI, LHX2, HIVEP2, PNKD, CLEC16A, MRPL24, EIF4G3, NTN4, OVOL1, FJX1, TMEM160, KCND3, NACA2, DYNC1I2, ZNF703, RPP40, PKNOX2, MED15, MAGI2, AAMP, SATB2, LRRC73,
MAF1, MCOLN3, GSX1, EPHB1, STK25, DSCAML1, SLC60A1, SERPINI1, PDCD10, AIF1L, FOXI3, RPGRIP1L, FTO, LUC7L, ZFYVE28, MSI1, UNCX, ZNF277, DOCK4, FBXW11, WDR87, SIPA1L3, SHISA8, NTNG1, SLC35B4,
FGF8, CYP4F11, SYT5, EVX1, PAX3, SEC11C, IFRD1, BIRC5, FAM131B, REXO2, CD302, DFFA, RHBDL3, TRAPPC3, RPL18A, HSPA2, CFAP99, PRKCE, CHN1, TTC33, PLCL2, RREB1, MICOS13, HSD11B1L, ORMDL3,
TFEB, MGRN1, HSPA13, NR2F1, NOP14, GRK4, ESRRB, MITF, HCN4, TMEM43, CHCHD4, GJC1, CSMD2, SYT6, PHF13, SMIM13, ONECUT2, MARK1, RSPO1, KCNA2, INA, VWA5B2, PKDCC, PAPPA, HTR1D,
PPP1R12C, KCNF1, PTCHD1, ID4, KCNH5, C3orf70, SNAPC3, SOX10, CSDE1, SYT2, KCNQ4, GRIN3A, WNT5A, TRIM9, USP35, KCTD21, LARS1, PDGFB, IGF2BP2, FBLL1, ATOH8, CTU1, CCDC90B, TMEM245, TMEM59,
MLLT3, MEF2C, NAA38, BCL11B, GABBR2, ZFYVE19, DNAJC17, CDH22, FMNL1, KCNK4, IKZF3, UNC5A, DUSP7, SIX5, ABR, BDNF, PCDHA2, ELOVL2, NOS3, CTDP1, TSSC4, ATP6V1C2, MDGA1, LGR6, FGF12,
CYP24A1, DIPK2A, ATP5PO, HS3ST2, ATF3, SEMA5B, CABP1, PGK1, TMEM151B, THYN1, ACAD8, PGM2L1, MCTP1, TPM1, NOTUM, DGAT1, MAD2L1BP, GTPBP2, ITPR1, TRIL, NEFH, HOXB2, ZNF331, SNX16, NAV2,
UBE2V1, TLX1, ZNF56P, SYT3, DESI2, CAPN10, DNAAF3, KCNJ3, CACNG7, ZNF420, DCAKD, LMO2, WASF1, ACHE, PTCH1, CCP110, CDC40, ANKRD29, PSD2, MAEL, ACP6, SLC38A9, PCDH7, TSC2, NTHL1,
NMT1, ISL1, CNTFR, GPT2, L3MBTL3, LAD1, FGF5, KL, CHCHD3, TNFAIP1, IFT20, SUFU, EGR2, TMEM170B, NAV1, BUB1B, FCSK, GPC6, CRIM1, SDCCAG8, CEP170, ADRA2A, PRR35, YWHAG, NFIA,
ACTR1A, CLIC5, ZNF37A, SNTB1, FAM185A, CDK6, RALYL, BOLA1, IFTAP, ZW10, TMEM271, RASGRF1, ILDR2, MAX, LINGO1, TAFA5, TRAK2, STRADB, RORA, PA2G4, PRPH, EML6, ZNF217, ZSWIM5, MMP25,
HBP1, NUDT13, MAMLD1, PAQR5, PURG, ZNF749, FZD2, CHRD, CNPY1, RPRML, POU4F1, IRS4, OSBP2, ELMOD1, ZNF225, GALR1, PRRT4, SKP2, LMBRD2, CACNA1E, BICDL2, DACT1, KCNB1, ABLIM2, FOXN4,
PPP1R13L, HOXA3, ZSWIM6, VRK1, DES, PRICKLE2, CEP97, FBXL19, RIMS2, IER5L, ZMAT5, UQCR10, GPR26, FRZB, IFT70A, PRMT6, COPS7B, ZSWIM9, LIG1, GRM8, DLX5, SPDYE14, SPDYE10, TLR2, SIM2,
EML5, NALF2, MMP28, UNC79, ADCY1, CIC, GRIK3, KLF14, SIX6, TRAF7, HOXB7, CRHR1, CLCF1, RAB3C, POLK, CERT1, ZNF503, EGFLAM, DUS3L, TGFA, PLEKHA1, GNAO1, PDE6D, RASSF10, ADRA2C,
GDNF, FNTB, CAPN15, PCDHA5, SNX27, THPO, ADSS2, CSRNP2, MATCAP2, ARID3C, SCRIB, ZNF527, DDN, ZNF605, PPM1E, GPANK1, CSNK2B, ZNF189, MRPL50, SAMD4A, PCDH17, TDRD10, SHE, OTOP1, LYSMD2,
SATB1, NPL, GNAL, MTUS1, NRXN2, GATB, PROKR1, NOTCH2, GRHL3, JOSD2, CELF2, PPP1R12B, ZCCHC8, GGTA1, PGR, PPP2R2B, WNT10A, CAMK2N1, PES1, HMGA2, UBR2, PERP, IRX2, IRX2-DT, BRMS1L,
GTF2I, DUSP15, FBXO46, ANKRD60, SCARF2, FGF16, ADGRB1, BEND7, KCNG2, ACOXL, MSRB3, ZNF354B, CAMK2B, GPR137, ANK2, ELAVL2, STK39, NFIB, VKORC1, PELI2, PLXNA2, CGNL1, MEIS2, COL19A1, PLA2G7,
GFUS, TMEM200C, KCNQ3, SKI, PPARGC1A, PLEKHG5, LETM1, SLC26A5, NRP2, FAM193A, ZNF354A, WDFY2, CADPS, CADPS2, SUSD4, PDLIM3, MTA3, VAPA, TARBP2, DSTYK, NME8, MAP9, CMPK1, A4GALT, SLC30A3,
RGPD2, DUSP4, ZMYND8, WNT7B, WT1, ZNF140, JDP2, PNPLA6, KCNK1, CIAO2A, LRRC38, RRAGD, TTBK1, IRF8, TFAP2B, HTRA2, SP8, CCDC85A, ITPKA, EGR4, PSMD6, MYOD1, MED11, ZNF521, CDS1,
TMEM158, B3GALNT2, TMEM258, FEN1, FASTKD1, ATXN1, ZHX2, PLCL1, ZBTB16, NUTF2, CENPT, POMC, ZNRF1, NRCAM, ZMYND15, CXCL16, RGPD1, CACNB4, WRNIP1, SLC6A1, SALL1, ATG4C, ANK1, AKIRIN2, SLC25A19,
ZNF354C, BNC1, FAM181B, NEDD8-MDP1, NEDD8, GMPR2, BMPR1B, ASAP1, TRMT1L, SWT1, RNASEH2C, ZBTB42, SLC12A5, IL20RA, GJD2, TMEM121B, GPR25, METTL26, SYT7, CPEB2, SRF, SEMA6D, FAM120B, TMEFF2, GPC5,
SCAMP4, ADAT3, SOCS1, SOCS7, WNT6, KATNAL1, IRF2, BCORL1, SESTD1, ASPNAT, NR4A3, NPR1, OSCAR, NDUFA3, GSX2, ZNF782, IQSEC3, UBAC1, TMOD3, GSK3A, NPTXR, ADAMTS7, GID4, ATPAF2, RAB30,
NUP153, ARMH4, SCUBE2, LRP2, SFTPC, LGI3, MTUS2, GJB3, ZBTB7C, PGM5, EYA2, JHY, DNAJC18, ZNF827, CNOT4, ABCF2, PXDC1, KMT2B, IFT70B, FAM20A, COL15A1, AP2M1, CCN1, SOWAHB, ST3GAL6,
SNX17, EIF2B4, MED12L, RFX6, ATP5MF-PTCD1, ATP5MF, MSL1, CDK13, NOTCH2NLA, NPHS2, UBE2Q2, IFNLR1, HCN1, GDF7, TMEM127, CIAO1, BATF3, GSDME, OLIG1, CCDC150, CACNA2D2, HAP1, SNX31, PRICKLE1, FIGLA,
TANC2, BHLHE41, CCDC184, FLNC, NKIRAS1, BARX1, ATXN7L1, IL17RD, NDRG4, OTOP3, GALNT16, RRAD, DMRT3, SIX4, TMOD2, CLP1, SUGP1, MAU2, SMAD7, CR2, ZNF862, ZNF169, DNAJC22, PODXL, MGAT4D

Factor: SUZ12 (SUZ12 polycomb repressive complex 2 subunit)
